Cell type: Microglia cells, Intestine
Species: Mus musculus
Database: singleCellBase
Papers: Macrophage-tumor cell interaction promotes ATRT progression and chemoresistance
Tissue: Intestine

Markers, PMID 31848709 (12):
Cd33, Cd68, Csf1r, Fcrl2, Gpr34, Mef2c, P2ry12, Sall1, Sall3, Siglech, Tmem119, Trem2
